# GABARAP

Organism: Homo sapiens
Source: Harmonizome dataset Hub Proteins Protein-Protein Interactions
Set type: hub protein
Association: protein-hub protein associations from aggregated protein-protein interaction data
Measurement: association by data aggregation

GABA(A) receptor-associated protein. Gamma-aminobutyric acid A receptors [GABA(A) receptors] are ligand-gated chloride channels that mediate inhibitory neurotransmission. This gene encodes GABA(A) receptor-associated protein, which is highly positively charged in its N-terminus and shares sequence similarity with light chain-3 of microtubule-associated proteins 1A and 1B. This protein clusters neurotransmitter receptors by mediating interaction with the cytoskeleton. [provided by RefSeq, Jul 2008] (NCBI Entrez Gene Database, 11337)

Genes (474):
ACACA, ACTB, ACTBL2, AHCY, AIFM1, ALB, ALDH3A2, AMPD1, ANKFY1, ARG1, ARHGAP32, ATG10, ATG101, ATG12, ATG13, ATG16L1, ATG16L2, ATG2A, ATG3, ATG4B, ATG5, ATG7, ATP1A2, ATP5F1A, ATP5F1B,
BAG4, BCAS2, BCKDHA, BRIX1, C18orf32, C1QBP, C8orf33, CAD, CALR, CBR3, CBS, CCT2, CDC5L, CHD4, CKB, CLINT1, CLTC, CLTCL1, CNN3, COA6, COXFA4, CPSF1, CPSF6, CSTB, CTPS1,
CTSA, CUL3, DAP3, DAZAP1, DDB1, DDX1, DDX17, DDX21, DDX24, DDX27, DDX3X, DDX5, DHX15, DHX30, DHX57, DHX9, DKC1, DMPK, DNAAF4, DNAJA1, DNAJC10, DSP, DUT, EEF1A1, EEF1A2,
EEF1B2, EEF1G, EEF2, EFTUD2, EIF4A1, EIF5A, EIF6, ELAVL1, ENO1, ENO2, EWSR1, EXOSC1, EXOSC10, EXOSC2, EXOSC4, EXOSC9, FASN, FAU, FBL, FBN2, FKBP4, FLCN, FNBP1, FNIP1, FTSJ3,
FUS, FYCO1, G3BP1, GABARAP, GABARAPL1, GABARAPL2, GABRA1, GABRG1, GABRG2, GABRG3, GAPDH, GAR1, GFAP, GLA, GMPPA, GNL3, GPC4, GPC6, GPHN, GRSF1, GRWD1, GSTP1, GTF2I, GYG1, GYS1,
GYS2, H1-0, H1-10, H1-2, H2AC8, H2AZ2, H2BC13, H2BC21, H4C1, HACD3, HADHA, HADHB, HAT1, HDAC5, HNRNPA0, HNRNPA1, HNRNPA2B1, HNRNPA3, HNRNPAB, HNRNPC, HNRNPD, HNRNPDL, HNRNPF, HNRNPH1, HNRNPH2,
HNRNPH3, HNRNPK, HNRNPL, HNRNPM, HNRNPR, HNRNPU, HP1BP3, HPRT1, HSD17B10, HSD17B4, HSDL2, HSP90AA1, HSP90AA2P, HSP90AB1, HSP90B1, HSPA1A, HSPA1L, HSPA4, HSPA5, HSPA6, HSPA7, HSPA8, HSPA9, HSPD1, HSPE1,
HSPH1, IARS1, IGF2BP1, IGF2BP2, IGF2BP3, ILF2, ILF3, IPO5, KBTBD6, KBTBD7, KCNH2, KEAP1, KHSRP, KRT1, KRT10, KRT13, KRT14, KRT16, KRT2, KRT24, KRT33B, KRT5, KRT6C, KRT71, KRT75,
KRT85, KRT9, KYAT3, LARP1, LGALS3BP, LGMN, LLGL1, LRRC15, LSM2, LYAR, MAP1LC3A, MAP1LC3B, MAP1LC3C, MATR3, MCM3, MDH2, MIF, MOV10, MPC1, MPP2, MSH6, MTDH, MTERF1, MTHFD1, MTREX,
MYBBP1A, NAP1L1, NBR1, NCOA7, NEDD4, NEK9, NIFK, NIP7, NIPSNAP1, NIPSNAP2, NKRF, NOP2, NPM1, NSF, NSMAF, NUCLEOLIN, NUDT1, NUDT16L1, NUDT21, NUP210, NUP88, NXF1, OPRK1, PABPC1, PABPC4,
PCBD1, PCBP1, PDCD6IP, PDHB, PDIA6, PDXK, PFN1, PGS1, PI4K2A, PKP4, PLOD1, PLRG1, POFUT2, POLR1A, PPA1, PPIA, PPP1CC, PPP2CA, PPP2R1A, PPP2R2B, PRDX1, PRDX2, PRDX3, PRDX4, PRH1,
PRKAA1, PRKAG1, PRKAR1A, PRKCI, PRKCZ, PRKDC, PRPF19, PRPF6, PSMB1, PSMC4, PSME3, PTBP1, PUF60, PWP1, RAB3GAP2, RABGAP1, RANBP6, RASSF1, RASSF3, RASSF5, RB1CC1, RBBP4, RBM14, RBM28, RBM39,
RBMXL2, RCBTB1, RCN2, RFC5, RNF123, RNMT, RO60, RPF2, RPL10, RPL10A, RPL10L, RPL11, RPL12, RPL13, RPL14, RPL15, RPL18, RPL18A, RPL19, RPL21, RPL22, RPL23, RPL23A, RPL24, RPL26L1,
RPL27, RPL28, RPL3, RPL30, RPL31, RPL36, RPL37A, RPL4, RPL5, RPL6, RPL7A, RPL7L1, RPL8, RPL9, RPLP0, RPLP1, RPLP2, RPS10, RPS13, RPS14, RPS15A, RPS16, RPS17, RPS18, RPS2,
RPS20, RPS23, RPS24, RPS25, RPS27A, RPS3, RPS4X, RPS5, RPS6, RPS7, RPS8, RPS9, RRP1, RRS1, RSL1D1, RTCB, SAFB2, SDHA, SDHB, SEC23A, SEC23B, SEC24A, SEC24B, SEC24C, SERBP1,
SF3A1, SF3B1, SF3B3, SFPQ, SLC25A3, SLC25A5, SLC25A6, SLC34A1, SLK, SMARCB1, SNRNP200, SNRNP70, SNRPA, SNRPB, SNRPC, SNRPD1, SNRPD2, SNRPD3, SNRPE, SNRPG, SPTAN1, SQSTM1, SRRM2, SRSF1, SRSF10,
SRSF3, SRSF5, SRSF7, SSB, SSBP1, SSR4, STBD1, STK3, STK4, SYNCRIP, TAF15, TBC1D15, TBC1D2B, TCP1, TECPR2, TEFM, TEX10, TFCP2, TFG, TFRC, THOC6, TIA1, TIAL1, TIMM50, TLE5,
TMEM160, TNRC6B, TOE1, TOP1, TP53INP2, TPI1, TRA2A, TRAP1, TSR1, TSR2, TUBA1A, TUBA1C, TUBA4A, TUBB, TUBB1, TUBB2A, TUBB3, TUBB4A, TUBB4B, TUFM, TXN, U2AF1, U2AF2, U2SURP, UBA5,
ULK1, ULK2, UNC80, VIM, VPS28, WBP2, WDFY3, WDR77, WDR82, XRCC5, XRCC6, XRN2, YAE1, YBX1, YBX3, YTHDC2, YTHDF2, YWHAE, YWHAQ, YWHAZ, ZC3H4, ZC3HAV1L, ZNF510, ZNF768

Link: http://www.ncbi.nlm.nih.gov/gene/11337
